tRNA wobble base 5-methoxycarbonylmethyl-2-thiouridinylation
Aspergillus nidulans FGSC A4, Gene Ontology annotations

The process whereby a wobble base uridine residue in a tRNA is modified to 5-methoxycarbonylmethyl-2-thiouridine.

Identifier: GO:0002926
Synonyms: mcm5 modification; mcm5s2U34 biosynthesis; tRNA wobble base 5-methoxycarbonylmethyl-2-thiouridine biosynthesis
Parent terms: is a tRNA wobble uridine modification
Aspect: biological process
Evidence codes: IBA biological aspect of ancestor; IEA electronic annotation; ISS sequence or structural similarity

Genes annotated directly (4):
- ANIA_10551 (Elongator subunit IKI3): involved in, IBA; IEA
- cbr1: involved in, IEA; ISS
- ANIA_02294 (Elongator subunit ELP3): involved in, IBA; IEA
- dph3 (CSL family zinc fnger-containing protein): involved in, ISS
